# PMC7171686-5934821.f3.docx-0-up

Organism: Homo sapiens
Source: Enrichr library Rummagene signatures
Set type: gene sets mined from supplementary tables of open-access papers
Resource: https://rummagene.com/

Labelled up (48):
ASCL2, C2CD4A, CDH3, CEMIP, CHI3L1, CKMT2, CLDN1, CLDN2, COL11A1, CTHRC1, CXCL1, CXCL11, CXCL2, CXCL3, CYP4X1, EGFL6, EPHX4, ETV4, FOXQ1, INHBA, KLK6, KRT23, KRT6A, KRT6B, KRT6C,
KRT80, LGR5, LRP8, MMP1, MMP3, MMP7, NFE2L3, NMU, PPBP, PSAT1, REG3A, REG3G, SERPINB5, SLC35D3, SLC7A5, SLCO1B1, SLCO1B3, SLCO1B7, SPP1, TESC, TGFBI, TMPRSS3, VSNL1

Study: PMC7171686
